# U4atac snRNP

Organism: Macaca mulatta
Source: Gene Ontology annotations
Aspect: cellular component
Evidence codes: IEA electronic annotation

A ribonucleoprotein complex that contains small nuclear RNA U4atac, a heptameric ring of Sm proteins, as well as several proteins that are unique to the U4atac snRNP, most of which remain associated with the U4atac snRNA both while the U4atac snRNP is free or assembled into the U4atac/U6atac complex or into a series of spliceosomal complexes.

Genes annotated directly (2):
- SNU13 (small nuclear ribonucleoprotein 13): part of, IEA
- PRPF31 (pre-mRNA processing factor 31): part of, IEA

Identifier: GO:0005690
Synonyms: snRNP U4atac
Parent terms: is a spliceosomal snRNP complex
